# mitochondrial permeability transition pore complex

Organism: Homo sapiens
Source: miEAA, miRPathDB GO Cellular component mature

microRNAs (2):
- hsa-miR-615-3p
- hsa-miR-7-5p
